ion channel inhibitor activity
Macaca mulatta, Gene Ontology annotations

Binds to and stops, prevents, or reduces the activity of an ion channel.

Identifier: GO:0008200
Parent terms: is a channel inhibitor activity; is a ion channel regulator activity
Child terms with annotated genes: calcium channel inhibitor activity (10); chloride channel inhibitor activity (2); potassium channel inhibitor activity (7); sodium channel inhibitor activity (6)
Aspect: molecular function
Evidence codes: IBA biological aspect of ancestor; IEA electronic annotation

Genes annotated directly (3):
- LAMP1 (lysosomal associated membrane protein 1): enables, IEA
- LAMP2 (lysosomal associated membrane protein 2): enables, IEA
- WNK4 (WNK lysine deficient protein kinase 4): enables, IEA

Genes annotated directly: enables, IBA (4):
- A0A5F8AHW3
- STOM (stomatin)
- STOML1 (stomatin like 1)
- STOML3 (stomatin like 3)

Further genes annotated to more specific terms (22):
- SCN3B (sodium voltage-gated channel beta subunit 3)
- NEDD4 (NEDD4 E3 ubiquitin protein ligase)
- WWP2 (WW domain containing E3 ubiquitin protein ligase 2)
- PHPT1 (phosphohistidine phosphatase 1)
- STX1A (syntaxin 1A)
- PCSK9 (proprotein convertase subtilisin/kexin type 9)
- YWHAE (tyrosine 3-monooxygenase/tryptophan 5-monooxygenase activation protein epsilon)
- SCN1B (sodium voltage-gated channel beta subunit 1)
- WNK3 (WNK lysine deficient protein kinase 3)
- GSTM4 (glutathione S-transferase mu 4)
- WNK2 (WNK lysine deficient protein kinase 2)
- LOC100425888
- PACSIN3 (protein kinase C and casein kinase substrate in neurons 3)
- ITPR1 (inositol 1,4,5-trisphosphate receptor type 1)
- NEDD4L (NEDD4 like E3 ubiquitin protein ligase)
- MCUB (mitochondrial calcium uniporter dominant negative subunit beta)
- FKBP1B (FKBP prolyl isomerase 1B)
- WNK1 (WNK lysine deficient protein kinase 1)
- COMMD1 (copper metabolism domain containing 1)
- SLC30A1 (solute carrier family 30 member 1)
- MICU1 (mitochondrial calcium uptake 1)
- CFTR (CF transmembrane conductance regulator)
